Organism: Drosophila melanogaster
Source: Alliance of Genome Resources curated wild-type expression

Genes expressed here (1):
- tll (tailless): (embryonic stage 11, in situ reporter) PMID:12835380

Structure: Ppd1 neuroblast
Neuroblast 1 of the posterior dorsal protocerebrum.
Identifier: FBbt:00005924
Parent terms: is a dorsal posterior protocerebral neuroblast
